# LINC01885

Organism: Homo sapiens
Source: Enrichr library lncHUB lncRNA Co-Expression
Set type: genes whose expression correlates most with the named gene across public RNA-seq samples
Resource: https://amp.pharm.mssm.edu/lnchub/

Genes (100):
ST6GALNAC3 HHEX CYRIA MTCH1 KHDRBS2 RSPH6A GRIN2C PAX8 TMT1A MUC15 TBX22 WSCD2 LMO3 RCBTB1 SYTL3 TCTN3 AKT2 FAM167A DIO2 SNTA1 OTOS ADCY9 BMP8A HIRA PBX3
GOLGA8S CRYBG3 TG ADIG PDE8B TXNL1 DUOX1 STX12 EIF2B2 CPQ KCNAB1 MESD DRC11 C22orf39 RGS8 AFF1 TMEM215 TRMT9B ZNF804B C16orf89 OR2W3 INPP5J TMED4 SERGEF REEP5
SLC26A7 DUOX2 SFTA3 TPMT SORBS2 ST3GAL1 TMEM50B ST6GAL2 LPCAT2 PRTG ID4 SLC4A5 NPNT KCNJ16 ZBTB2 IYD WDR41 SLC25A29 SLC26A4 TMEM233 RIOX2 ZMAT4 SPRING1 PEF1 FRMD3
SELENOV NALF2 MT1F CLN5 TSHR DUOXA1 NKX2-1 C16orf46 EGR2 SDC2 UST FOXE1 DMRT3 FSCN2 GPX3 ENTREP1 VSTM4 PLPP3 DIO1 IPCEF1 LRRC2 AFAP1L2 TPO ESAM LIPG
